MP:0006362 abnormal male germ cell morphology
Mus musculus, Enrichr library MGI Mammalian Phenotype 2017

Set type: genes associated with a phenotype

Genes (40):
Ago4, Alk, Bmp8a, Bmp8b, Brdt, Brwd1, Bscl2, Cd59a, Cdc20, Chd5, Chtf18, Clcn2, Cnot7, Cst3, Cyp19a1, DAZ2, Dhh, Dmrtc2, Fshr, Gba2, Hsd17b4, Insl6, Kcnj6, Kit, M1ap,
Nanos2, Piwil1, Pla2g3, Psme4, PTPRVP, Ranbp9, Rnf168, Scml2, Smpd1, Tdrd12, Tdrd9, Topaz1, Trim37, Usp1, Usp2
